Organism: Candida parapsilosis CDC317
Source: Gene Ontology annotations
Aspect: biological process
Evidence codes: IEA electronic annotation

Genes annotated directly (2):
- CMP1 (calcineurin catalytic subunit A): acts upstream of or within, IEA
- FLC2 (flavin adenine dinucleotide transporter): acts upstream of or within, IEA

GO term: calcineurin-mediated signaling
Any intracellular signal transduction in which the signal is passed on within the cell by activation of a transcription factor as a consequence of dephosphorylation by Ca(2+)-activated calcineurin. The process begins with calcium-dependent activation of the phosphatase calcineurin. Calcineurin is a calcium- and calmodulin-dependent serine/threonine protein phosphatase with a conserved function in eukaryotic species from yeast to humans. In yeast and fungi, calcineurin regulates stress signaling and cell cycle, and sporulation and virulence in pathogenic fungi. In metazoans, calcineurin is involved in cell commitment, organogenesis and organ development and immune function of T-lymphocytes. By a conserved mechanism, calcineurin phosphatase activates fungal Crz1 and mammalian NFATc by dephosphorylation and translocation of these transcription factors to the nucleus to regulate gene expression.
Identifier: GO:0097720
Synonyms: calcineurin-mediated signalling
Parent terms: is a calcium-mediated signaling
